Organism: Homo sapiens
Source: ChEA3 tissue library, prostate
Content: genes co-expressed with the factor in samples of this tissue

Co-expressed genes (300):
GGA3, CNOT3, RNF31, ACTN4, ATXN2L, SP2, CENPT, CHERP, PCIF1, CHMP4B, GSK3A, PRR14, DDX11, TM9SF4, SRRT, ATN1, PRKCSH, SCAMP2, DPAGT1, MEN1, RAB11B, CPSF7, RP11-2C24.9, RELA, GIT1,
SETD1A, MED24, MAPK7, PRPF40B, RARG, PATL1, DVL3, XAB2, MANBAL, SLC4A11, GDPD3, PLD2, DHX38, ATP13A1, TESK1, MINK1, SPINT1, UCKL1, AAAS, DDX41, MED12, WBP2, NXF1, RP13-104F24.3, TICAM1,
NOP2, UBALD2, CCNK, ARAF, DAZAP2, DDX23, EPS8L2, SART3, PIP4P1, ATP6V0C, CXXC1, CD63, NAT9, RAC1, STX4, SSH3, RHBDF1, NUP62, SMARCD1, THOC6, RHOT2, LIG1, SRP68, SART1, LAMP1,
GPR108, RAD23A, SAFB, EPB41L1, LMF2, EFNB3, BCL9L, FNTB, CC2D1A, RAB7A, PROSER1, CDC42BPG, NRSN2, PCNX3, HGS, HDAC7, CHKB, ANO9, DDR1, TRAF7, CAPN1, SLC29A1, MLF2, DAXX, ZNF335,
SRSF2, PIP4K2C, RPL28, LRRC8A, INPP5E, TLE2, SLC25A28, RHOG, LPCAT4, TMEM63B, RABGGTA, PAN2, FIZ1, SLC38A12, ZNF574, SAMD10, SLC29A2, SRPRA, NDOR1, IPO4, KLC2, ACADVL, PPP6R1, ZNF202, RSAD1,
RNF44, VEGFD, TAFAZZIN, EIF2B1, SYVN1, NR1H2, PSME2, PRPF8, TEPSIN, FNDC11, ACVR1B, ADGRG1, ZNF768, U2AF2, EVPL, PAK6, PPRC1, GPR137, TRIM47, DCAF15, GBA2, TRIP10, VAC14, CXCL16, TOP3B,
EDC4, ILF3, BAG6, TMEM94, GTPBP6, CLSTN3, CPSF1, CDC37, IKBKG, CTDNEP1, TAF1C, ZFYVE1, SLC35C1, CAPNS1, KDELR1, CPNE1, RNF167, NOC4L, ELF4, STAU1, RAB5B, HNRNPM, NOB1, IDH3B, FGD1,
ZNF865, NDST2, NCOA5, KRT86, TMEM259, CLPTM1, AP2A1, UBE2I, TARBP2, CSRNP2, FBL, ZMYM3, LDB1, SCAF1, CHMP1A, TCIRG1, CLASRP, RXRB, ABHD4, ZNF282, UBAP2L, SF3B2, TMEM184B, TNPO2, GTF2F1,
JMJD6, USP21, GTF2H4, PAF1, RANBP10, PDGFB, NFRKB, CHTF8, CNTROB, MROH6, SF3A2, LSR, SREBF2, IDH3G, PLXNA1, PNPLA2, MAMLD1, SMG7, RP11-22B23.1, HNRNPD, ROBO3, DDX47, ZNF219, MIGA2, CSK,
RFNG, CDIPT, PRKACA, CIZ1, PIGT, COASY, SDR39U1, PSME3, SFXN3, FBRS, RAB1B, VPS16, TRAPPC14, TFE3, ATXN7L3, PLEKHG3, SCYL1, ARMC7, TAP2, TBC1D10B, RIPK4, MROH3P, HNRNPH3, CLK2, TUBG2,
CAMTA2, HNRNPA1, MYRF, POM121, PLOD3, RPAP1, ULK3, SAP130, CCDC97, MFAP1, ZCCHC3, RAVER1, SUN1, DDA1, RNF10, PIGU, NYNRIN, PLAGL2, CCAR2, EIF3G, RAB15, ERAL1, ASCC2, HNRNPAB, RANBP3,
ARHGAP27, DDX56, SLC44A2, PTPN23, FBXL14, BTN2A1, SCNN1A, SLC35A4, ABR, MAPKAPK2, ANKRD52, UBA1, PISD, MUS81, UBE2Z, TRIM28, LPIN3, C6orf136, RIPOR1, FTSJ3, TMEM214, TFPT, TLE5, MYH14, PTPN6

Transcription factor: ZNF384 (zinc finger protein 384)
